# Multiple respiratory chain enzyme deficiencies

Organism: Homo sapiens
Source: Enrichr library Rare Diseases GeneRIF Gene Lists
Set type: genes associated with a disease
Resource: https://www.ncbi.nlm.nih.gov/gene/about-generif

Genes (13):
C1QBP, COX10, ETFDH, FBXL4, FLAD1, GFM1, HIBCH, OPA1, POLG, RMND1, SLC25A4, TRMT10C, TRMT5
